Rousettus aegyptiacus: curated Gene Ontology annotations
Source: UniProt-GOA
Evidence codes: ISS sequence or structural similarity

cytoplasm (cellular component, GO:0005737)
- stat1 (Signal transducer and activator of transcription): located in, ISS

extracellular region (cellular component, GO:0005576)
- APOC1 (Apolipoprotein C-I): located in, ISS

mitochondrial inner membrane (cellular component, GO:0005743)
- MT-ND4L (NADH-ubiquinone oxidoreductase chain 4L): located in, ISS

nucleolus (cellular component, GO:0005730)
- stat1: located in, ISS

nucleus (cellular component, GO:0005634)
- stat1: located in, ISS

respiratory chain complex I (cellular component, GO:0045271)
- MT-ND4L: part of, ISS

sarcoplasm (cellular component, GO:0016528)
- MB (Myoglobin): located in, ISS

DNA-binding transcription factor activity, RNA polymerase II-specific (molecular function, GO:0000981)
- stat1: enables, ISS

NADH dehydrogenase (ubiquinone) activity (molecular function, GO:0008137)
- MT-ND4L: enables, ISS

nitrite reductase activity (molecular function, GO:0098809)
- MB: enables, ISS

oxygen carrier activity (molecular function, GO:0005344)
- MB: enables, ISS

peroxidase activity (molecular function, GO:0004601)
- MB: enables, ISS

cell surface receptor signaling pathway via JAK-STAT (biological process, GO:0007259)
- stat1: involved in, ISS

metanephric mesenchymal cell differentiation (biological process, GO:0072162)
- stat1: involved in, ISS

metanephric mesenchymal cell proliferation involved in metanephros development (biological process, GO:0072136)
- stat1: involved in, ISS

negative regulation of angiogenesis (biological process, GO:0016525)
- stat1: involved in, ISS

negative regulation of canonical NF-kappaB signal transduction (biological process, GO:0043124)
- stat1: involved in, ISS

negative regulation of endothelial cell proliferation (biological process, GO:0001937)
- stat1: involved in, ISS

negative regulation of metanephric nephron tubule epithelial cell differentiation (biological process, GO:0072308)
- stat1: involved in, ISS

positive regulation of DNA-templated transcription (biological process, GO:0045893)
- stat1: involved in, ISS

positive regulation of apoptotic process (biological process, GO:0043065)
- stat1: acts upstream of or within positive effect, ISS

positive regulation of cell population proliferation (biological process, GO:0008284)
- stat1: involved in, ISS

removal of superoxide radicals (biological process, GO:0019430)
- MB: involved in, ISS

tumor necrosis factor-mediated signaling pathway (biological process, GO:0033209)
- stat1: involved in, ISS

type II interferon-mediated signaling pathway (biological process, GO:0060333)
- stat1: involved in, ISS
